ABCD syndrome
Homo sapiens, Alliance of Genome Resources disease annotations

A syndrome that is characterized by albinism, black lock, cell migration disorder of the neurocytes of the gut and sensorineural deafness and has material basis in a mutation in the endothelin B receptor gene (EDNRB).

Identifier: DOID:0050600
Synonyms: ABCDS; albinism, black lock, cell migration disorder of the neurocytes of the gut, and deafness
Parent terms: is a autosomal recessive disease; is a Waardenburg syndrome
Evidence codes: IAGP association of genotype and phenotype

Associated genes (1):
- EDNRB (endothelin receptor type B): implicated, IAGP
